Organism: Drosophila melanogaster
Source: FlyEnrichr library GO Biological Process GeneRIF
Set type: genes linked to the term through PubMed papers that mention both

Genes (23):
- 192347
- Arf1 (ADP ribosylation factor 1)
- asrij (asrij)
- Cog7 (Component of oligomeric golgi complex 7)
- Gos28 (Golgi SNARE, 28 kDa)
- Grasp65 (Grasp65)
- how (held out wings)
- Lrrk (Leucine-rich repeat kinase)
- ninaE (neither inactivation nor afterpotential E)
- PAPLA1 (Phosphatidic Acid Phospholipase A1)
- pcs (parcas)
- Pgant4 (Polypeptide N-Acetylgalactosaminyltransferase 4)
- Pi4KIIIalpha (Phosphatidylinositol 4-kinase III alpha)
- Rab1 (Rab1)
- Rab11 (Rab11)
- sau (sauron)
- Snap29 (Synaptosomal-associated protein 29kDa)
- spen (split ends)
- Tango1 (Transport and Golgi organization 1)
- wg (wingless)
- wls (wntless)
- Yif1 (Yip1-interacting factor 1)
- Ykt6 (YKT6 v-SNARE)

Set: Golgi to plasma membrane protein transport (GO:0043001)
